microRNA set: HLA-DPA1
Species: Homo sapiens
Database: miEAA, NPInter precursor

microRNAs (1):
hsa-mir-210
